# Brachydactyly type B1

Organism: Homo sapiens
Source: Orphanet rare diseases and associated genes

A rare subtype of brachydactyly type B characterized by hypoplasia or aplasia of the distal phalanges of digits 2-5 with or without nail dysplasia, in association with fusion of the middle and distal phalanges, a broad or bifid thumb, and occasionally distal and proximal symphalangism or syndactyly. The feet are less severely affected than the hands.

Associated genes (1):
- ROR2 (ROR family WNT receptor 2): disease-causing germline mutation(s) (gain of function), PMID:24954533 PMID:18554391

Identifier: ORPHA:572385
Parent terms: is a Brachydactyly type B
